# SGSM2 (small G protein signaling modulator 2)

Organism: Homo sapiens
Source: ChEA3 tissue library, urinary
Content: genes co-expressed with the factor in samples of this tissue

Co-expressed genes (300):
MAN2C1, CROCC, PACS2, MAPK8IP3, TEPSIN, LENG8, TEN1-CDK3, NISCH, NUMA1, ZNF316, ACAP3, GIGYF1, SLC25A29, MYO15B, CDK10, WASH2P, NPIPA1, TAF1C, PKD1, TUBGCP6, CACNA1H, LZTS2, CHKB, AGAP4, AP1G2,
CICP14, TSPOAP1, SPPL2B, SSPOP, IFT140, CCNL2, FHIP2B, AGAP6, TSC2, SIN3B, SH2B1, MZF1, DENND6B, MAMDC4, PILRB, FAM193B, HEXD, MATCAP1, GTF2IRD2B, RP11-274B21.3, CDK5RAP3, CRAMP1, NCKAP5L, EBF4, GABBR1,
ZNF133, MAN2A2, THBS3, GUSBP4, MLLT6, AC138969.4, DMPK, AP000347.2, CAPN10, LMF1, PCED1A, INTS3, CDK3, CROCCP2, CYP2D6, RP11-1212A22.4, RHPN1, TSNARE1, PLXNB1, KATNIP, ZSCAN18, PPP1R12C, ZNF276, RP11-206L10.2, ZBTB46,
MIB2, PICK1, TTLL3, RTEL1-TNFRSF6B, ADCY6, ADAMTS13, YJU2B, SDHAP1, ULK1, SLC35E2B, SYNGAP1, SNRNP70, ZSWIM8, MAPKBP1, HIP1R, SIX5, CYTH2, PABPC1L, LMBR1L, APBB3, SGSM3, GGA1, E4F1, WDR6, DLG4,
GOLGA8A, PPP6R2, ITFG2, GUSBP9, EXD3, EVL, MAU2, PLA2G6, TYK2, CRTC1, TTC28, NUTM2D, ATG4B, AGAP9, CCDC57, PNKP, EFS, SH3GLB2, LZTR1, STK36, ZNF692, LRCH4, SLC27A1, HOXB3, LTBP4,
WASH6P, SEMA4C, UCKL1, JRK, OBSCN, MUM1, SHC2, D2HGDH, TRIM17, ABTB1, LCAT, NLGN2, RP11-949J7.8, LTBP3, VPS51, POMT1, JMJD7-PLA2G4B, GPR162, MICAL1, MROH1, PCBP4, COG7, MAPK15, ARHGEF17, MIGA2,
RRP7BP, KDM4B, CSPG4P10, RGL2, VPS9D1, AKAP8L, DNM1, TBC1D3B, TMEM94, BRF1, CEP164, NEURL4, ADAMTS10, ABCA2, RP11-574K11.31, GOLGA8B, CUL9, GTF2IP20, MCF2L, ARHGAP4, AHSA2P, SEMA6C, PTOV1, LDB1, ATG16L2,
TMEM259, BAHCC1, NFATC4, MST1, FGF17, SCNN1D, USP20, RBM5, WASH3P, PRRT2, WDR27, POLM, INPPL1, CCDC154, DTX3, OR7E126P, PI4KAP2, SLC22A17, TRPM5, DIS3L2, HDAC7, RP11-497H16.7, GPR173, C1orf159, ZNF517,
CH17-5A7.1, PLXNA3, ABCD4, GTF2IRD1, NRBP2, LRP5L, LMNTD2, OSBPL5, HDAC10, PCGF3, TNFRSF25, RBM6, FAM219B, NOP53, MTA1, ANO8, MXRA8, CRELD1, PPP2R2D, B4GALNT4, PLCG1, CLSTN3, AKT2, PLA2G4B, MSH5-SAPCD1,
CLCN7, H6PD, MNT, TRAPPC12, RHOT2, HOXB4, TP53I13, GRAMD1A, L3MBTL1, WDR86, CCDC183, PLEKHG2, TMEM198B, ZNF839, KLHL22, SULT1A3, SEC31B, NPIPB5, RP11-347C12.1, CLASRP, PHF1, ARHGAP33, ZNF862, NPEPL1, RNF166,
RRN3P3, AC009336.19, AGER, QRICH2, CSAD, TBC1D3L, CROCCP3, RP11-106M3.2, RP11-231C14.4, ANAPC2, NPIPB3, GOLGA2P7, ZNF516, PLEKHM2, FCSK, SPSB3, NOXA1, EGFL8, LUC7L, RP11-974F13.5, XYLT2, RERE, EML3, AP000347.4, RP11-291L22.9,
UNK, SPTBN5, AKAP17A, PPP1R13B, ASXL1, CLCN6, PAX2, KIAA1614, ENGASE, CCDC180, FBXO31, ARMCX4, CENPT, TK2, RNF215, ZNF385C, IQCN, WASH7P, HGS, RP11-274B21.12, RAB40C, AF011889.5, KIFC2, KCP, OGFOD2
